# Brain_Lastowska07_61genes

Organism: Homo sapiens
Source: GeneSigDB
Tissue: Brain
Study organism: Human
Platform: affy_U133Plus2
Source paper: PMID 17533364, Table21

Table 2. Genes co-amplified within MYCN Columns 3–6 show the number of tumours in which DNA amplification is observed (n CN>8)  the number of tumours in which gene expression is increased more than fourfold (n EXP>4X)  the mean copy number estimate within amplified tumours (mean CN)  and mean fold change in expression within amplified tumours (mean EXP). Correlations between expression and copy number across all samples  together with associated P-values are given. Fold change estimates marked with an asterisk indicate that gene expression levels were too low to be accurately measured in some samples. In column 2  known genes are shown in bold. In columns 7 and 8 correlations which are significant (P<0.05) are shown in bold. A copy number of >8 was chosen to define MYCN amplified tumours as this is comparable to existing measures of MYCN amplification (Ambros and Ambros  2001) and provided total discrimination between tumours with 2p gain and MYCN amplification for SNPs within the MYCN gene

Genes (44):
- AC097724.3
- AC106875.1
- AC116614.1
- ALK (ALK receptor tyrosine kinase)
- CCDC121 (coiled-coil domain containing 121)
- CLIP4 (CAP-Gly domain containing linker protein family member 4)
- CYRIA (CYFIP related Rac1 interactor A)
- DDX1 (DEAD-box helicase 1)
- FNDC4 (fibronectin type III domain containing 4)
- FOSL2 (FOS like 2, AP-1 transcription factor subunit)
- GPN1 (GPN-loop GTPase 1)
- GREB1 (growth regulating estrogen receptor binding 1)
- GRHL1 (grainyhead like transcription factor 1)
- HPCAL1 (hippocalcin like 1)
- IFT172 (intraflagellar transport 172)
- KCNF1 (potassium voltage-gated channel modifier subfamily F member 1)
- KLF11 (KLF transcription factor 11)
- LPIN1 (lipin 1)
- LRATD1 (LRAT domain containing 1)
- MRPL33 (mitochondrial ribosomal protein L33)
- MYCN (MYCN proto-oncogene, bHLH transcription factor)
- MYCNOS (MYCN opposite strand)
- NBAS (NBAS subunit of NRZ tethering complex)
- NOL10 (nucleolar protein 10)
- NTSR2 (neurotensin receptor 2)
- ODC1 (ornithine decarboxylase 1)
- PDIA6 (protein disulfide isomerase family A member 6)
- PLB1 (phospholipase B1)
- PPP1CB (protein phosphatase 1 catalytic subunit beta)
- RBKS (ribokinase)
- ROCK2 (Rho associated coiled-coil containing protein kinase 2)
- RP11-320M2.1
- RRM2 (ribonucleotide reductase regulatory subunit M2)
- SLC4A1AP (solute carrier family 4 member 1 adaptor protein)
- SLC66A3 (solute carrier family 66 member 3)
- SNTG2 (syntrophin gamma 2)
- SUPT7L (SPT7 like, STAGA complex subunit gamma)
- TAF1B (TATA-box binding protein associated factor, RNA polymerase I subunit B)
- TPO (thyroid peroxidase)
- TRIB2 (tribbles pseudokinase 2)
- TRMT61B (tRNA methyltransferase 61B)
- WDR43 (WD repeat domain 43)
- YPEL5 (yippee like 5)
- ZNF512 (zinc finger protein 512)
